Term: bone resorption disease
Species: Homo sapiens
Database: DISEASES (Jensen lab), knowledge channel; confidence from 1 to 5
Description: A bone remodeling disease that results in an abnormal decrease of bone density or mass.
Identifier: DOID:0080011
Synonyms: Bone Resorption; Bone Resorptions; Osteoclastic Bone Loss; Osteoclastic Bone Losses
Parent terms: is a bone disease; is a bone remodeling disease
Child terms with annotated genes: cherubism (1); osteoporosis (2); Osteolysis (2)

Genes annotated directly (1):
- LRP5 (LDL receptor related protein 5): confidence 5, MedlinePlus

Further genes annotated to more specific terms (3):
- MMP14 (matrix metallopeptidase 14)
- NOTCH2 (notch receptor 2)
- SH3BP2 (SH3 domain binding protein 2)
